water homeostasis
Homo sapiens, Harmonizome dataset GO Biological Process Annotations 2015

Any process involved in the maintenance of an internal steady state of water within an organism or cell. (Gene Ontology, GO_0030104)

Link: http://amigo.geneontology.org/amigo/term/GO:0030104
Set type: biological process

Genes (67):
ABCA12, ADCY1, ADCY2, ADCY3, ADCY4, ADCY5, ADCY6, ADCY7, ADCY8, ADCY9, ALOX12, ALOX12B, ALOXE3, ANXA7, AQP1, AQP10, AQP2, AQP3, AQP4, AQP5, AQP6, AQP7, AQP8, AQP9, AVP,
AVPR2, BPIFA1, CDH1, CLDN1, CLDN4, CYP11B2, CYP26B1, CYP4A11, CYP4F12, CYP4F2, FLG, FLG2, GAK, GBA1, GHRHR, HRNR, IGF1, KDF1, KRT1, KRT16, MIP, MYO5B, NEDD4L, PRKACA, PRKACB,
PRKACG, PRKAR1A, PRKAR1B, PRKAR2A, PRKAR2B, RAB11A, RAB11FIP2, SCNN1A, SCNN1B, SCNN1G, SFN, SLC6A12, SRF, TFAP2B, TMEM79, TP63, WFS1
